Relations of Homo sapiens KLK4 in MSigDB transcription factor motif sets, through Pathway Commons

KLK4 has its expression controlled by MYOD1.